microRNA set: DNAJA3
Species: Homo sapiens
Database: miEAA, miRTarBase mature

microRNAs (8):
- hsa-miR-149-5p
- hsa-miR-193b-3p
- hsa-miR-26b-5p
- hsa-miR-328-3p
- hsa-miR-484
- hsa-miR-550a-3p
- hsa-miR-92a-3p
- hsa-miR-99a-5p
